Gene list: synovitis
Species: Homo sapiens
Database: Harmonizome dataset DISEASES Text-mining Gene-Disease Association Evidence Scores
Description: A connective tissue disease that results_in inflammation located_in synovial membrane that lines a synovial joint which causes pain and swelling. (Human Disease Ontology, DOID_2703)
Set type: disease
Association: gene-disease associations from automated text-mining of biomedical literature
Measurement: association by text-mining

Genes (257):
CRP, TNF, IL1B, PHB2, TNFRSF1B, MMP3, CD68, COMP, MMP1, CD4, MRAP, CD163, BCKDHA, IL6, ACAN, MEFV, IL1RN, SAAL1, LILRA5, ACP3, ICAM1, CSF1, PTGS2, MMP13, TNFSF11,
TNFRSF11B, F8, CHI3L1, TAC1, CD79A, OR2M3, IL17A, IL1A, CSF1R, IL15, VCAM1, MMP9, MOAP1, CXCL8, NOTCH1, TIMP1, ALB, UCMA, CCL2, CDH11, MSMB, CALCR, KRT36, ADAMTS5, CD38,
MIOS, HMGB1, CD44, GPI, CXCL13, PRTN3, LYZ, TRBC1, SELE, SLC25A29, TLR4, TGFB1, IL4, ITGAM, ADAMTS3, PIH2, SIK1, MMP2, CTSK, C3, S100A8, LPIN2, IL18, ANKLE2, CMC1,
B2M, CSF2, ADAMTS4, HLA-C, LARS1, SMUG1, PGP, ATP6V1B2, GUSB, VWF, SRXN1, GALNT15, HBA2, PDGFRB, NPS, LILRA2, PTGS1, KNG1, CCL20, FN1, MARCHF8, TIMP2, HLA-DRB4, SYK, MMP14,
SETD1A, C5AR1, IL22RA1, GLS, LAPTM5, CCL21, IL34, MPO, CD55, SPP1, ALG1, TSPO, CTSD, PSTPIP2, ADAMTS16, TNC, MMP8, SH3BP2, S100A12, IRAK3, CXCR2, CD80, PLA2G1B, CCN6, CXCL12,
CD34, PRG4, PADI4, ADAMTS8, MATN1, HBA1, LAMP3, UAP1, S100A9, PDE1B, HLA-B, HLA-DRB5, IL6R, ADAMTS17, FUT4, CTSL, STING1, STAT3, FOLR2, PLAU, SPHK2, OSM, MAP2K7, CILP, IL2,
PID1, TRAF6, TNFSF13B, COL6A3, GADD45B, SLC38A1, HIF1A, FLT1, F2RL1, ADAMTS1, AMT, GLS2, PANX2, IL2RA, VEGFA, FGF2, CXCL1, IGHV5-51, CD69, PTDSS1, CD58, ASPN, SRMS, SOS1, FLG,
SLC52A3, ENPP3, FTH1, JUN, PLA2G2A, PDGFB, PTGES, TIE1, CXCR1, CALCA, PRELP, IFI44L, PGF, CUL5, MARCO, TACR1, TRIM21, FBXO2, TLR2, MMP17, ITGAD, HSPG2, NGF, PNN, TYMP,
IL23A, SNRNP40, KLRB1, FTL, PCNA, MIF, RARRES2, STAT1, OSCAR, MAPK8, SEBOX, CTLA4, TANK, ACOT13, ITGAL, SELL, CD40LG, IL17RA, FZD5, IFI44, KLRG1, THY1, SAA4, CCL8, XCR1,
FLVCR2, MMP15, CD19, HAGH, FRZB, CR1, CD47, VIL1, SOD2, PLA2G4A, WRNIP1, CD53, ALOX5AP, PLA2G10, MAPK3, ANGPTL2, MKI67, SKP1, HSPA8, TP53, CALD1, MITF, TRAC, PMEL, MYOG,
NF1, KRT18, MYOD1, KRT8, PTPRC, CALB2, PRRC2A
